Organism: Homo sapiens
Source: ChIP-Atlas target genes
Method: ChIP-seq peaks within 1 kb of the transcription start site, averaged over public experiments; at most 1,000 genes are listed

Genes ranked by mean peak score (1000):
IQSEC3, XKR7, NPAS4, HTR5A, CELSR3, L1CAM, GLRA1, MTRNR2L2, RAB37, CPLX2, MTRNR2L8, EPHA10, BARHL1, CHGB, LHFPL5, MAPK8IP2, SLC39A3, INSM2, GDAP1L1, NPPB, VGF, NRSN1, HPCA, UNC80, OGDHL,
SST, BPIFB2, KCNH6, PTPRN, STMN3, NTSR2, TMEM181, RANBP3, SCGN, PDE1C, CCDC92B, SNAP25, HES3, CYB5R4, GRM1, SRRM3, CHRNB2, SLC12A5, SCRT1, VWC2L, SCRT2, KCNK12, SEZ6, PDE4C, S100A8,
ANK1, CHGA, KDM3A, SCAMP5, SVOP, PGBD5, AP3B2, MARCHF4, MMP24, SLC7A6OS, PRMT7, CLVS1, WDR74, DNAJC6, KANSL3, GRM2, GPR6, CHRM4, HS3ST2, CTXN2, GJA10, IPO4, STAT3, ACSL6, KCNH4,
CDIP1, EVI5, SNRPB, CRH, BAIAP2, SEZ6L2, ASPHD1, IKZF3, BICDL1, NMS, PTPRS, HTR1A, KATNA1, RUNDC3A, CPNE4, CPNE9, LEMD3, H4C12, RBM28, CENPA, G6PC3, PIK3R3, TIGD1, EIF4E2, SYP,
NEURL2, CTSA, POLR2J3, VPS25, KLF11, SMARCD2, ACTL6B, ODC1, SIRT4, HEMK2, CDK5RAP1, TTI2, ANKRD34C, WASHC2C, PRMT5, IRF9, RPL38, SLC25A10, DRD2, INTS12, GSTCD, PLEKHM3, DDX1, NRL, STX16,
CWC25, AARS2, SMG8, NHLRC1, RABGGTA, PAQR4, C4B_2, C4B, GTF3C3, TACO1, SLC45A4, TMEM186, PMM2, AATF, GPR158, ABCA3, FAM53C, CDC25C, WDR36, DPP10, CITED2, ZFYVE27, LOC110384692, C4A, C12orf57,
NME1-NME2, NME1, TINF2, UBE2Q1, MITD1, FBLL1, RNF130, OPRM1, NSUN5, LRRC37A3, ABCC6, TRIM67, GRIA2, ACTR3, PMS2, AIMP2, RBM12, CPNE1, CCNL1, NDUFAF1, MC1R, TMEM242, SNRPB2, RGPD2, RGPD1,
JMJD1C, FBXO11, NOC3L, AAR2, CNPY3, CMTR2, IDH3B, CTNNB1, KCNB1, CCDC107, YIF1A, SCG2, TSEN54, CASKIN2, TPH2, RPL31, LRRC59, CCDC88A, TEX14, RAD51C, ZNFX1, MRPL44, POLDIP3, MTF2, COX16,
NDUFS3, KBTBD4, SLC16A3, FUS, UQCC1, STX18, MTIF2, ZNF292, SCG3, DTD2, ACSL3, ZNRF1, ANKRD36, RHOB, RPS6, KAT5, PCNA, GCFC2, HRH3, PMVK, ARL6IP1, STK25, SLBP, H4C2, ZNF385B,
AIP, SULT1A4, SULT1A3, PET117, KAT14, DCP1A, AKAIN1, SGTA, FAM237A, RETSAT, GPR78, SF3A2, PLEKHJ1, HEATR5A, ANAPC11, ALYREF, NEU4, H4C3, NDUFS7, RBM45, SF3B6, PEX3, FAM228B, ADAT2, RTN2,
LOC112694756, HAL, AKAP11, TMEM101, MAPK8IP1, RANBP2, CALM1, SCFD1, POLR2C, DUS2, DDX28, SRP54, POLR3D, DPY19L4, PSMF1, EIF2D, TEFM, FOXQ1, UTP11, H4C15, H4C14, CEP295, ANKRD36C, SPOP, RPL10A,
ZCCHC3, CSTF1, AURKA, NET1, TRIP4, SLC37A4, PCSK1, MRPL39, EXOSC6, CDC16, FITM2, C17orf75, SF3A3, SCAND1, RPL23, KCTD5, SPAG4, ATP6V1B2, MEIS1, ATP7B, ALG11, NOL7, ANKAR, ALKBH2, DSTYK,
SRSF2, MFSD11, ICAM1, TSPAN10, NPLOC4, DHDDS, CCDC59, RFC1, LONP1, CATSPERD, TMX3, CCDC102B, RPH3A, SRP19, MED23, RPL27, AP3S2, XPO5, RPL12, POLH, MIA2, LRSAM1, E2F6, TOX4, RPL37,
RAB2B, HMGA1, FASTKD2, PSMD3, MAD2L1BP, LRP6, TMEM179, SPATA2, LMCD1, DHRS4, UNC13A, MRPL58, METTL9, GADD45B, SPHK1, POLR3E, OXA1L, DRG2, TBC1D13, TSEN15, DCAF10, CRLS1, ZNF579, H4C11, CPQ,
NUP54, TMEM230, TATDN3, NSL1, RPL37A, H4C4, EAPP, ANKRD40, WDFY1, TRA2B, NUP153, HEXIM1, TOP3B, SSBP1, RPS15A, MDP1, MARCHF11, TUBB4B, SMPD3, MRPS23, WASHC2A, TXNIP, SYNJ1, MAN2C1, HMGN4,
RPS15, PTGES3, NAGK, DIS3L2, CA10, PCK2, CDCA7, TAF5, MRPS18C, HELQ, AURKAIP1, SRSF7, SLC35E2A, POLE4, PGRMC2, PARL, TSLIG3B, NPDC1, SNAP47, PRDX1, JMJD4, INTS6, BRF2, ZBTB45, HAAO,
EIF2B3, ZC3H6, RMND5A, XKR4, MRPL45, ZBTB4, UCHL5, RO60, POLR2A, KNL1, VMP1, RPS7, PTRH2, LUC7L, NR1D1, SAR1B, GMCL1, DHRS2, DDX56, CPPED1, WTAP, VNN3P, TMA16, SOD2, ALG1,
WDR75, TOB2, NDUFAF5, MRPL3, KIF16B, INTS5, ESF1, COMMD1, LSM14A, SURF6, NSG2, NAA20, CCNC, ZC3H7A, TTC5, SRSF3, SLC35E2B, MRPL53, FANCL, SCAPER, LGALS3BP, HDAC2, GTF2H2C_2, GTF2H2, CDH23,
TOMM5, LRP2BP, BIRC6, ANKRD37, SEC14L1, POR, HSPE1-MOB4, HSPE1, HSPD1, ANP32E, NOP14, MRPL1, GRK4, DBI, C2orf76, NGEF, MLXIP, CHD8, ZNF473, VRK3, USPL1, USP40, USP30, HMGB1, FN1,
ZSCAN12, ZBTB38, MNAT1, DDX18, COPS6, THOC5, LATS1, CDIPT, ZNF843, TBC1D19, SUPT7L, SLC4A1AP, RAB5IF, NBPF1, UBOX5, FASTKD5, SLC39A11, MOB4, FAN1, EBPL, PPARD, TM9SF1, TAF3, IMPDH2, GLS,
R3HCC1, NCOA3, LHX3, HBQ1, TOB1, FAM227B, DTWD1, UBB, THUMPD3, DYNLT2, ERMARD, STK4, NUF2, KDM2A, CX3CL1, AP3S1, FTL, EPB41L4B, SLX1B, SLX1A, SETD6, RRN3, BOLA2B, BOLA2-SMG1P6, BOLA2,
TRAPPC9, NID1, FRA10AC1, ATIC, TRIM44, SELENOP, HSP90AB1, FGA, EXOC2, RNF34, NUS1, MYH7B, MRPL38, KMT2C, GSS, EPM2A, TUBGCP3, TRPC4AP, MFF, AKR1C1, SLC30A6, PPP2CB, WASHC4, NANP, CD2BP2,
TOMM34, TK1, POLR2J, EEF2K, EDC4, USP14, FBXL17, CBFA2T2, SRP68, NPM1, STAT1, PIP4P1, ESYT3, CNPPD1, VPS29, TCFL5, RAD9B, RPL28, ZNF425, ZNF398, SNX17, PRRG2, NOSIP, EIF2B4, C19orf53,
SULT1A1, SNX5, MGME1, ID1, GOT2, ZNF460, TVP23B, TNFRSF21, RPL5, NUP107, LONP2, DHX8, ABCC11, RPS27A, KCNC1, HMGN3, DCAF11, CLHC1, SOWAHC, SEPTIN10, RNF187, PRLR, COPS7B, ROMO1, POLR1H,
NUBP1, NFS1, GID8, DIDO1, TRPM3, TRIM74, RBBP5, PPP1R3C, TMC7, SLC17A6, SARAF, OPA1, TNFRSF10D, SOX9, GINS1, WSB1, RSRP1, NOL10, NABP1, URGCP, UBE2D4, PLS1, H2BC17, H2AC17, LDAH,
RPTOR, RBSN, PRPF6, HDAC4, DCLRE1C, CTNNBL1, BTG1, SNRPC, NSFL1C, GPN1, GDAP1, CCDC121, YAE1, NGDN, MST1, MRPL21, IGHMBP2, ARSB, NOP58, MDC1, ZNF165, SREK1IP1, SNRPE, CWC27, SPNS1,
RPS12, PTCD3, POLR1A, KLHL27, CCAR2, WDR33, RRP15, RPL17-C18orf32, RPL17, ID2, DRD3, AQR, APOB, TTI1, RPRD1B, NUP62, MTLN, IL4I1, H1-2, DIABLO, DDX19B, BFAR, ATF5, ZKSCAN8, RSL1D1,
MARCHF7, CSKMT, CCT4, C11orf98, BUD13, AARS1, TRAPPC6B, RSPH3, HP, GOSR2, CCZ1B, ATP5MC2, TOR1A, SLC24A1, INTS14, DEF6, TAF11, YARS1, SLC6A5, SEC24A, S100PBP, RNASEH1, CNTRL, CA5A, C5,
ADGRG3, UGT2B10, UGGT1, NCOA5, DDX19A, COMMD2, COA3, CNTD1, RBL1, INO80C, H4C5, ZKSCAN2, VIL1, PRR3, GNL1, AGFG1, ZNF23, SLC25A21, SIRT1, RPL29, P4HA1, KRI1, ETV4, TMEM170A, TAB1,
SRSF1, MRPS15, EIF3B, TSSK6, TRUB1, PMPCA, PBLD, NDUFA13, KDM1A, HNRNPH3, ENTR1, THADA, PRORP, PPP2R3C, MRPL19, LRIF1, KLHL20, HGD, DPH1, VTA1, NMBR, VRK2, SLC35A3, RAD54L2, PLAG1,
GGA2, CHCHD7, SLC44A1, RPLP0, ATF4, TANK, RABL2B, MRPS10, APOA2, UBAP2L, TRMT6, NFAT5, MCM8, LDHA, FAM133B, CCR7, LTAP1, SSTR5, SRSF6, MAP2K2, HAPSTR1, ZNHIT3, TRIAP1, IST1, DDIT4,
XRN2, WDR48, SCN11A, ADAT1, USP36, RPL36, HSPA1B, DNAJC2, CTSH, SLC25A13, HECTD1, TAOK2, SNAPC5, SGK1, PKP4, MBTPS2, HPR, F2, EIF4A1, DMAP1, XTBD1, NR1H3, MRPL16, CLK1, ACP2,
TTLL4, PKLR, PIGF, EIF4A3, EFCAB13, CRIPT, C10orf88, ATAD2B, ACY1, ZNF337, ZCCHC7, VPS33A, PPP6R1, EXD2, SOS1, RNMT, PTPN4, GNAI2, MIMS1, DDX5, NDUFA12, HINT3, GFM1, E2F3, PTP4A2,
MTHFD1L, MAPKAPK5, ANGPTL8, MZT1, GTF2H2C, FRG1, EBAG9, DYM, BORA, AMZ2, ADPRS, SMC3, FEM1C, TMEM14B, SNF8, SLC33A1, SAYSD1, NIP7, MSL2, MRPL52, HBS1L, GINS3, COG8, ATP5MC3, ZSWIM3,
RPS10-NUDT3, RPS10, GAPDH, ACOT8, TAF1B, SLC3A2, RALGAPA1, RAF1, KDM8, TRIM33, THUMPD1, PUS10, PSMD8, PEX13, PDCD11, MEMO1, DPP9, ATXN2L, ATP5MK, STAU1, SAMD4B, RPP14, MRPS31, ITFG2, HTD2,
DDX27, CRB1, SMIM8, RTF2, KIAA1191, IFT38, ARMC5, ZNF461, ZBTB37, SMG1, PALB2, GALK2, EIF2S2, DCTN5, CERS6, RMND1, OSBPL8, NOL8, NCOA7, TMT1B, GCLC, EIF3CL, EIF3C, CENPP, DCPH1,
TMEM222, XKR9, UBR2, SPRYD4, MFAP3L, MAPK14, LACTB2, HADHB, HADHA, ALG8, IFT70A, CDC50A, SGF29, NOLC1, ASXL2, ZNF747, TUFM, SH2B1, RND2, ITGB3BP, EFCAB7, ZNF350, UQCC2, TMEM106B, TAMM41,
PLK1, PDRG1, NPRL2, LTV1, CYB561D2, ADPGK, PSMD7, PCCB, NAE1, HNF4G, F10, DOHH, ATP6V1F, TMSB10, SNRPD1, SLC35F5, RBM17, MTMR2, EIF3G, CKMT1B, UCKL1, SMAD5, NLE1, MRPS35, HIBCH,
COX7A2, ALKBH3, ZSWIM7, TTC19, TMEM198, TM2D1, SEC13, PNN, MED24, HERPUD1, DHX36, CHPF, ASF1A, TUBA1B, SF3B5, RINT1, ENO1, ELP1, ABITRAM, ZGPAT, VPS16, PCED1A, LNPEP, ILF3, FAM177A1,
CARMIL3, ATP5F1E, ARFRP1, ABT1, VPS72, TM4SF5, TGOLN2, RIF1, NAGA, JUNB, FANCA, DNAJC27, DNAH14, COG7, CHEK1, CCDC43, APMAP, ANO10, ABHD5, ZNF878, TAF1C, SCRN2, RWDD1, B2M, AHCY

Factor: ZSCAN9 (zinc finger and SCAN domain containing 9)
